Disease: autoimmune thrombocytopenic purpura
Species: Caenorhabditis elegans
Database: Alliance of Genome Resources disease annotations
Description: A primary thrombocytopenia that involves relatively few platelets in blood as a result of autoantibodies.
Identifier: DOID:8924
Synonyms: AITP; Autoimmune Thrombocytopenia; autoimmune thrombocytopenias; autoimmune thrombocytopenic purpuras; idiopathic thrombocytopenic purpura; Idiopathic Thrombocytopenic Purpuras
Parent terms: is a primary thrombocytopenia; is a Thrombocytopenic Purpura
Evidence codes: IEA electronic annotation

Associated genes (2):
- ptpn-22 (Protein-tyrosine-phosphatase): implicated via orthology, IEA based on PTPN22 (Hsa)
- pat-3 (Integrin beta pat-3): implicated via orthology, IEA based on ITGB3 (Hsa)
